Organism: Mus musculus
Source: Gene Ontology annotations
Aspect: biological process
Evidence codes: ISO sequence orthology

Genes annotated directly (1):
- Lpin1 (lipin 1): involved in, ISO

GO term: negative regulation of phosphatidic acid biosynthetic process
Any process that stops, prevents or reduces the frequency, rate or extent of phosphatidic acid biosynthetic process.
Identifier: GO:1905694
Synonyms: down regulation of phosphatidic acid anabolism; down regulation of phosphatidic acid biosynthesis; down regulation of phosphatidic acid biosynthetic process; down regulation of phosphatidic acid formation; down regulation of phosphatidic acid synthesis; down-regulation of phosphatidic acid anabolism
Parent terms: is a negative regulation of phospholipid biosynthetic process; is a regulation of phosphatidic acid biosynthetic process
Regulates: negatively regulates phosphatidic acid biosynthetic process
